Organism: Canis lupus familiaris
Source: Gene Ontology annotations
Aspect: cellular component
Evidence codes: IEA electronic annotation

Genes annotated directly (2):
- COX10: part of, IEA
- COX15: is active in, IEA

Further genes annotated to more specific terms (58):
- LOC102151754
- F1PKU9
- LOC100683076
- LOC612644
- LOC119866674
- A0A8I3RTA5
- A0A8I3NWB8
- COX7B2
- UQCRC2 (ubiquinol-cytochrome c reductase core protein 2)
- LOC477508
- LOC119876114
- A0A8I3MTJ4
- A0A8I3PXU1
- LOC106558390
- LOC102156642
- MT-CO1
- A0A8I3Q4K5
- A0A8I3NPM4
- UQCRFS1 (ubiquinol-cytochrome c reductase, Rieske iron-sulfur polypeptide 1)
- A0A8I3P4W9
- A0A8I3PI57
- LOC100684842
- CYTB
- A0A8I3P4I3
- UQCRC1 (ubiquinol-cytochrome c reductase core protein 1)
- A0A8I3PKI6
- COX6A2
- COX5A
- A0A8I3Q2Z9
- A0A8I3PDM7
- COX6B2
- A0A8I3PRV7
- LOC119863903
- A0A8I3P9C2
- LOC100682956
- UQCRH (ubiquinol-cytochrome c reductase hinge protein)
- A0A8I3P6P5
- UQCR11 (ubiquinol-cytochrome c reductase, complex III subunit XI)
- LOC100688724
- A0A8I3MLJ4
- COX7A1
- COX2
- COX7A2L
- LOC100684983
- A0A8I3NMT8
- A0A8I3PSZ0
- LOC119868178
- A0A8I3N418
- LOC102153059
- COX4I2
- MT-CO3
- A0A8I3Q7X5
- UQCRQ (ubiquinol-cytochrome c reductase complex III subunit VII)
- LOC119866325
- LOC102155410
- COX4I1
- COX7A2
- COX5B

GO term: cytochrome complex
A protein complex in which at least one of the proteins is a cytochrome, i.e. a heme-containing protein involved in catalysis of redox reactions.
Identifier: GO:0070069
Parent terms: is a catalytic complex
Child terms with annotated genes: respiratory chain complex III (7); respiratory chain complex IV (51)
